MSC (musculin)
Homo sapiens, ChEA3 tissue library, ovary

Content: genes co-expressed with the factor in samples of this tissue

Co-expressed genes (300):
MYL7, RP11-819M15.1, OR52A1, RP11-443I9.1, SLC2A7, IGHVII-53-1, OSBPL9P4, CRYBA4, SLN, MTATP6P17, RP11-266I3.8, GHC-1077H7.2, RPL7L1P11, ATP5MGP2, RBM22P7, ELOCP3, PLA2G12AP2, MTCYBP24, CTD-2290C23.1, RBM22P6, RPL19P1, RP11-1100L3.4, RPL34P27, RP11-97F8.1, RP11-747H12.3,
MTND1P3, RP11-22C8.1, AC024082.3, RP11-478C6.1, RPL7P25, RP11-521C20.1, CTD-2501B8.5, RP11-701P16.3, USP12PY, DRAXINP1, RPL7L1P12, RP1-315G1.1, OR2AG2, SRSF10P1, OR2S2, RP11-115P21.1, LLPAC-136A2.1, GAD1, IL27, RPS3AP14, RP11-379B18.1, OR8B9P, UBE2V1P9, IP6K2, INSL6,
AC006987.6, CCT7P1, RP11-1021N1.1, ADH7, RP11-632K21.3, SIRAL2, MTND2P5, MTND4P21, SMARCE1P3, PSG10P, CTC-458A3.1, MYF5, AC007279.2, RP11-14I17.1, RBMS2P1, AICDA, RP11-388G3.1, RP11-164H5.1, RP11-768G7.1, RP11-159H20.3, AC003045.1, RPS7P11, TBC1D28, SULT1C5P, SIX2,
C20orf173, VDAC1P8, CCR6, KRT18P27, UBE2F-SCLY, MKRN9P, CCDC102B, CIR1P1, PQBP1, DMRTC1, ZNF536, SERPINA2, AGGF1P8, RP1-131F15.2, SULT1E1, FUT1, PJVK, DDX6P2, NF1P4, LINC02898, ATCAY, MTND5P1, LILRA1, RP11-362F19.2, LHX3,
STOML1, SLC32A1, NT5DC4, SPACA7, RP11-472B18.1, OSTCP2, FAM181B, CDH10, SLC7A15P, CLEC1A, TYR, RPL21P135, SPMIP5, NPHS1, FKBP4P6, CADM1, PSMD10P2, OR1J2, MAGEB18, ZNF215, RPL7AP60, SPEF1, RPSAP33, CTD-3092A11.3, RP11-471G13.5,
AC006026.1, RADIL, AF186192.5, ZNF781, CTC-559E9.6, SEPTIN10P1, SLC7A10, ENPP7P2, CDK5R2, CHST8, DPY19L2P4, OR2B6, OLA1P2, TRPV6, RP1-309K20.6, TEKT3, SMAD1, GOLGA7B, RPS3AP12, RP11-694I15.7, HSFY2, TUBB8P9, RP11-403D15.1, NLRP2B, KRT8P39,
RP11-449L13.2, OR2G3, CAMKV, HMGB1P8, FAM91A3P, RBBP8P1, PRSS42P, BTN2A3P, C12orf42, KHDC1L, RP1-40G4P.1, PNLIP, RP11-820K3.3, RPL34P1, HSD3BP4, AURKC, DMRTC1B, PLK4, TRIM73, AC002310.17, OPALIN, OLFM5P, ZCWPW2, DMP1, RP11-87C12.2,
EFTUD2, CCNHP1, RP11-182N22.7, AC063976.7, HMGA1P2, CTC-559E9.12, DIRAS2, GPR4, CCNB3, MKRN4P, GUSBP8, TMEM163, RP11-128A6.3, KLF14, CSH2, RP4-801G22.3, RP11-551L14.8, RP13-88F20.1, EFCAB12, ARIH2P1, ENKUR, U51561.1, FTHL17, TBXA2R, STK31,
DBF4B, ST3GAL2, RP11-575G13.2, CTB-23I7.3, MYO5BP1, GCNT4, LSG1, WDR87, RP11-424C20.2, YJEFN3, ST8SIA5, ADAM29, PSMD8P1, FOXP2, PRAMEF34P, RBMX2P5, VDAC2P4, RBMX2, MYO3B, GMFG, ZNF233, KCNA2, SMC1B, AC068135.1, PNPLA7,
SPTB, HNRNPA1P6, HSP90AB2P, GML, PES1P2, ARSF, PRAMEF14, RP11-561N12.5, CTD-2318O12.1, RASGRP3, MTF1, EFCAB10, CTD-2554C21.2, KDM5D, DYDC1, C1orf226, MYO5BP2, GNRHR, LENG9, RXRG, ETFBKMT, ANKRD13C-DT, ARRDC5, RP11-136I13.1, AC009120.8,
TMC2, TNRC6B, OR51V1, CEP126, DRC11L, RPLP0P2, USP26, BRI3, AC008132.13, RP11-371E8.4, CHIT1, TRBV29-1, LGSN, ABCC13, RP11-690C23.5, SRSF12, MPHOSPH9, MAP1LC3B2, FAM133DP, AC066615.1, YBX1P1, CYP3A43, SERBP1P5, POPDC2, CDH20,
FAM9B, RP11-567M21.3, C1GALT1P2, GLUD1P4, LRRIQ4, PIAS4, SYCE2, SBF1P1, NBR2, ZNF20, RALYL, KIN, CORO2B, UNC119B, TXN2, HVCN1, SLC38A5, RSPH10B2, SGCA, KCNK12, VANGL1, OR8B5P, COL4A5, EFCAB8, AC110299.5
